Liver (part 1 of 2)
Homo sapiens, Harmonizome dataset BioGPS Human Cell Type and Tissue Gene Expression Profiles

1: A large very vascular glandular organ of vertebrates that secretes bile and causes important changes in many of the substances contained in the blood (as by converting sugars into glycogen which it stores up until required and by forming urea). 2: Any of various large compound glands associated with the digestive tract of invertebrate animals and probably concerned with the secretion of digestive enzymes. (BRENDA Tissue and Enzyme Source Ontology, BTO_0000759)

Set type: cell type or tissue
Association: gene-cell type or tissue associations by differential expression of gene across cell types and tissues
Measurement: gene expression by microarray

High expression (2310):
SRD5A2 AGXT BOK CPN1 GSTZ1 ALG3 DHRS12 ORM1 GCHFR CYP2D6 DCXR GCGR AKR7A3 GNMT HSD11B1 SLC38A3 FUOM CA5A AFF4 SDS RFNG EPHA1 IGSF9 MAT1A SLCO2B1
C8A C8B C8G CYP27A1 TACO1 SEC14L2 COMT OR2F1 THNSL2 SERPINA4 SERPINA6 TAT HCG9 ENTPD5 HSD17B8 HSD17B6 THOP1 APOC4 APOC2 APOC3 HTR1A KDM8 TMEM205 HMGCS2 HPX
HPN HPD FBP1 IGFALS F12 UGT2B15 CDHR5 CYP1A2 CYP2A7 CYP2A6 ANKRD13C-DT PXMP2 NAALADL1 MAMDC4 CEBPA CERS4 SLC13A5 F10 HAMP GALK1 ACOX2 BDH1 DUSP23 ZGPAT APOF
ACBD4 HGFAC HP SIGMAR1 KRT12 PKLR ALDH1L1 SERPIND1 ONECUT1 RORC FCN3 FCN2 SCLY TMEM53 AGRP ACSM5 CYP2B6 SLC27A5 GPER1 MTG1 TST STARD10 SHMT1 CYP2C19 CYP2J2
NAPRT ASL CETP DHODH CIAO1 ZBED1 ZBED3 REEP6 C4BPA C4BPB CYP3A43 TTC38 TGM5 SDSL ANXA9 SSX5 CPT2 MST1L ANGPTL4 MMACHC SERPINC1 LPA KHK ASMTL APOA5
APOA1 NPC1L1 RDH16 ACADS GALT GALE TMEM223 DHTKD1 GPT HRG PFKFB1 ALDH8A1 STAP2 ANG KPLCE CYP4A22 SLC22A7 RTP3 ITIH1 ITIH3 ITIH4 GMPPB SPR PIPOX ASGR1
ASGR2 SLC37A4 YIF1A AGFG2 MGMT S100A5 TFR2 F2 F9 A1BG MAD1L1 G6PC1 SERPINF2 MOGAT2 FTCD ETNK2 RAB26 ATF5 ABCG5 BAAT SARDH CYP4F11 FGFR4 GCKR LFNG
GPLD1 ARSL ARSA PGAP3 LBP LRG1 FETUB EPHX2 TEC GJB1 GSTM1 GSTM2 CYP4A11 ZBTB48 PPP1R1A DDT ERN1 PCBD1 UPB1 HYAL1 TTC39C TM4SF5 TMT1B RAB17 OCEL1
PON1 PON3 AKR1C4 BTD TMEM176B CYP2E1 GCDH SERPINA10 SERPINA11 ZNF208 PEMT COLEC11 GLS2 VTN ALDH4A1 SCAND1 INHBE PTMS LDHD GGCX QPRT CFHR4 ZMAT5 HABP2 MBL2
HAAO SLC67A1 CES1 KLF15 DNMT3L HYI APCS SLC25A15 SLC25A13 SLC25A10 LCAT ISOC2 AMBP GCAT AKR1D1 HPR CTH NR1I3 NR1I2 HOXC5 CIDEB ACP2 UGT2B28 ECI1 ZNF778
LMF1 ARHGEF38 FAH AR SLC10A1 NR0B2 PGLYRP2 PCK2 SAA4 C9 C2 C6 STIMATE HNF1A SLC22A1 RAB30 NTHL1 CYP4F2 PROC MASP2 PROX1 DECR2 TMPRSS6 CYP2C9 CYP2C8
MLN FMO3 FMO5 SUOX CNNM3 TKFC CLDN17 CLDN14 HAO1 CPN2 LSR AMT ENDOG NENF KCNK5 ARMC6 DHRS1 HMGCL GFRA3 SGF29 FXYD1 CFHR5 CYB561D2 ZNHIT1 CDC42EP1
ZNF592 COL18A1 INTS5 SLC25A47 PCOLCE OSGIN1 TFF2 MPDU1 ZFPL1 SDF2L1 FCGRT TMEM222 PECR BCKDK MTHFD1 FOXL1 RABEPK NNMT FAM174C PC HSD17B10 ECHDC3 CES2 ETFB CHAT
SHPK LPAL2 MST1 GRHPR AFM SLC2A4RG MPST ARAF SLC35B1 SLC19A1 STRA13 SURF1 TSKU EBPL SLC25A1 CFB LIME1 PPIL6 SNTG2 LRRC23 IL17RC ACAA1 ALDH1B1 MED16 OR10C1
DPM3 IL12RB1 NIT1 PIH1D1 LRP3 TMEM208 ATOX1 GAMT APOC1 ABCD1 VKORC1 EBP GABRB2 CBS ARFGAP2 DKFZP547L112 GATD3 RUSF1 DAO ECHS1 SLC25A20 DESI1 SERPING1 C1RL RARRES2
TMEM176A FAF2 ADAMTS12 IVD MUC8 DHRS3 GSTO1 GPS1 NAGLU ECH1 TOLLIP OGFOD2 ADI1 POLDIP2 SEPHS2 PEX16 PLG MYL5 ELOA NUCB1 EXOSC4 ECHDC2 SIVA1 CRACDL FBXW10B
DEXI EIF4EBP1 CYB5A EHHADH CUTA PEX14 GYS2 MANF PCK1 PGAP2 TMED1 CD14 SPATA2L TEP1 NR2F6 SLC29A3 FOXRED2 CLPTM1 MTARC2 SPSB1 ZNF609 GLMP PREB PDIA4 TTR
MGAT4B CDK2AP2 POLR2F AHSG ALDH2 C3 C1R PCSK6 ZNF593 AGT BCKDHA ASS1 IGFBP2 AKR7A2 P2RX7 MPG BMP10 PMVK KCNN1 EPHX1 PAX3 MBD3 EFNA1 MRPL23 DBNDD1
FAAP100 LMAN2 GOT2 PDIA5 IMP3 ANTKMT CHM CLUH ST8SIA3 CYP2C18 SH3GL1 ZNF142 GPR27 TNFAIP1 TBL3 AZGP1 COA4 RER1 TRAPPC6A HNF4A MOSPD3 AKR1A1 TMEM161A HGD PPP1R16A
POR NDUFC2 SULT1A2 SMPD1 MVK PHB1 CRYL1 SERPINA1 CDHR2 SPP2 F5 RBKS PMPCA CPTP PZP RBP4 LIN37 SIL1 CLEC4G ANGPTL6 MRPS18A CCS SLC17A2 BHMT NAT8
CHMP6 MLYCD HTR1B HACL2 FGG FGA FGB LRP5 MSRA IGF1 H4C11 SULT2A1 PXMP4 APOH NDUFA11 TMEM187 AMFR STARD5 CHAD KIR2DS3 DCAF11 GPD1 RBP5 RHOD SLC38A4
TTPAL NDUFB7 TDO2 ITIH2 ADH6 TAS2R14 BHMT2 KLKB1 CPB2 ASPSCR1 PNKD F7 ADH1B ADH1A DPYS APOA2 PRKAB2 TM4SF20 GLYAT TM4SF4 PRODH2 KNG1 SOX1 NR1H3 ABCC6
CFHR2 HDHD3 CES3 RLBP1 LIPC RALGPS1 PRADC1 MFSD2A PEPD RPH3AL LECT2 BPHL C5 UGT2B4 SERPINA7 GC EEF2KMT RDH5 ZG16 CLDN15 PTH1R ALDOB HAO2 SDC1 ANO1
CYP3A4 FXN C11orf24 STEAP3 AGPAT2 LCT ALDH6A1 LY6G6D TXN2 ACACB KDM4B DNASE1L3 SLC9A2 CLEC4M AZGP1P1 CHRNA9 ZNF254 HAGH STK16 FAHD2A MEPE UBXN6 GDF2 PMF1 CARD10
PHYH GPR63 MSRB1 C9orf152 PIK3C2G PHGDH LY6E SLC66A2 FASN ATF6 KANSL3 PXDC1 PAH ATG10 DNAJA3 DNAJC22 P4HB CD81 TM7SF2 COQ4 KLC4 MLST8 PAX7 MRPS11 KRT33A
PHKA2 IDH3G ARTN KRTCAP2 EI24 LRP5L PPIB SERPINA3 CYP4F12 RPN1 CBARP ADAMTS13 PFKL MRPL41 FAM20C MT1G ADH1C SLC35D1 ETV2 IFNA1 AVPR1A COA3 CINP WNT7A ACOT8
CBR1 SPPL2B SESN2 ABHD14B UNC93A NPVF LINC01554 LAMTOR2 SNX17 TCF7L1 PGM1 NT5C CTSF SLC38A10 UQCRQ SLC38A7 CAPN9 PMM1 C19orf53 A1CF OR2S2 CIAO2B DERA NAA60 ERF
RGN SOD1 ASCC2 SERF2 FIS1 FADS2 DDX19A GPR50 DGAT1 RNF5 CACFD1 EMD MSRB2 ID2B ADRM1 TOR3A SPATA6L TTPA P2RY6 TIMM8B MT1E ANPEP RAB1B NDUFS7 APEH
ZNF574 VWA1 PPIF KLF12 PIGO EIF4G1 APOE MT1F TCP11L1 MASP1 RPUSD2 LRRC61 TECR VPS72 MPC1 NDUFS8 LIM2 ARF5 DDX56 MT1H NR6A1 OR2F2 MRPL24 SCAMP3 ACOT13
POLD2 MRPL20 FKBP2 HERPUD1 RAMP1 TEX12 HAS2 ASB13 SHMT2 ZNF511 GSTM4 LGALS14 SCRN2 H2BC14 HSD17B14 LYPLA2P1 OGFOD3 QTGAL NME4 CDKAL1 SCAP GPRC5C WDR45 GUSB ZIC4
MANEA OR1A2 EGFR PLOD3 SF3B5 GPR75 GDF3 RNPEPL1 TRBC2 PRDM12 EIF6 SLC35E2A DIO1 PID1 SCAND2P MOCOS NDUFA2 HECTD3 APOM NHERF1 NQO2 GREM2 CPS1 RIPK4 ABCC3
SIGIRR MACROD1 KCNA5 GTF2H4 HSD17B2 SLC6A12 SLC47A1 GRTP1 IGFBP1 APOB FICD SLC27A2 PLOD1 GHR DGAT2 SLC43A1 CACNA1F MTTP TMEM120A ALB FGGY SLC12A3 GCK SLC2A2 CEACAM3
LTC4S CRP FOXA2 FAM149A TBC1D13 TICAM1 CYP3A7 PMS2P4 CFH RCAN3 GTF3C5 MAP3K11 ADK PCDHA5 MRPL12 ZNF764 CMTM8 CDK10 TAAR5 NDUFB10 FKBPL CRAT CTNS PRODH EYA3
DNPH1 APOL1 PUF60 PCDHGA10 PCDHB12 THEM6 MT1X ZNF408 FOXN2 DCPS FARSA CERS2 ALAS1 KIR2DL1 SORD CLDN16 CHERP MRPL34 H3C3 BTRC LILRB5 GSTK1 RXFP3 PTCD1 MRPS26
TPSG1 ABO RAB20 EMC9 TXNRD2 MICOS13 ACAA2 NDUFA3 SLC52A1 MAFB FKBP4 ADH4 HOXD12 CIAO3 HCRTR1 CCL1 MT1M DBF4B EDEM2 COASY HINT2 APRT OR2W1 TEX13B NOP14-AS1
AMDHD1 MRPS12 C1orf50 PLIN2 CHID1 TSPAN4 TRBV10-2 ARL15 STX17 AAR2 HTR4 ETHE1 FGF8 OCM2 OR3A2 OLR1 TTC22 CHRNE GPR32 SLCO1B1 MPIG6B HS3ST3B1 TMEM184C WDCP AKT1
ICA1 INSL5 TPST2 PTPN14 AVPI1 SEC16A GPR4 ESPN UQCR11 POMGNT1 SCNN1G ADCK2 ARHGEF10L SDHC SLC6A13 ACOX3 DNMT3A NOP16 NDOR1 ERCC6L CLPP TRPC2 BCS1L NDUFB11 KCNK15
RCC1L ALX1 KEAP1 RNF167 IFT27 BRD4 TP53TG1 VENTXP1 RRP12 MRPL57 PCYT1B LBX1 GRINA DGKQ MYO1A TOM1L1 ZNF571 FDPS POLRMT TRAPPC2L MRPL11 LALBA PHB2 UQCRC1 AMHR2
SERINC2 THPO INTS14 DELEC1 GCM2 DDX54 GBX2 FGF21 CMC4 AMELY CCDC81 IL3 TAS2R3 DPY19L1P1 PCDHA3 FUT6 DIPK2B ACO1 DDX49 KCNA4 TTTY2 PRKCSH CR1 SLC9A7 GFUS
TNFRSF10D PGLYRP4 RAC3 ZFP69B TYMP XPNPEP3 MGST1 HADH TAS2R13 RAB40AL ZNF250 MAS1 THAP7 KCNA1 ENTPD2 DAP RXRA FAM215A TLX2 USP29 GUCY2F GRIP1 MYBPH MYDGF ABCB4
PITPNM3 NEUROG1 ITGB6 PRDM16 BPI ASCL2 SHFL TAS2R8 LMX1B INSL6 LHX5 CRHBP PDCD1LG2 TEAD4 FSHR H4C13 AQP9 KLHL1 OTC HBBP1 PPP2R3B TDRKH MGC2889 RNF43 SCARB1
SCO2 OGDHL CYP4F3 RCVRN VWA7 SPINK5 IFNA5 WNT11 GRID2 OR51E2 POLE PROZ GRIK3 PPY2P GPR31 NRTN SLC7A9 H3C7 IL22 ZBTB7C LINC01558 SLC2A9 DSG3 MICU1 PDE6A
RASSF7 FGF16 HOXB13 ATP5F1D GUCA2B PLEKHH3 DCBLD2 IL20RA UNC5C POP7 NSUN7 CCR8 ARHGAP1 TAS2R7 IL36G OVGP1 AKR1C1 GJA5 GRK1 MAP2K3 SOAT2 ACP5 SEC61A1 ACY3 GGT1
HIVEP3 IL6R SNF8 PAM16 SLC30A10 P2RY4 BCL7C HRH4 GSC2 HTR5A ATP6V0B GSS GLP2R XBP1 CIITA ECSIT GPR143 TMLHE SEMA3D CTSD NAT2 MS4A12 NHERF2 CDKL5 CYC1
MIP CDH16 RAB40C SLC17A3 CCL23 FKRP UBL4A HOXD13 TUB AK4 PRDX4 RCE1 SLC4A2 RPA4 PRG3 SNX29P2 KCNK13 PPIEL TMED9 LLGL1 VSX1 BAIAP2 ERCC1 ESRRA KRT19P2
SSR4 LOC220077 MELTF PDX1 FARP1 B9D1 SPRR2B SLC5A4 PCYT2 SLC4A10 KRT85 SMOC1 SUV39H1 H4C2 RFX1 REM1 AKR1C2 SSX7 TRAF3IP2 PNMT FGL1 PNPO EDN2 GLDC GNE
YY2 NMBR CDX4 A4GNT NKX2-8 FOXC2 F2RL3 TMPRSS3 KRT37 DNMT3B SLCO5A1 ABHD6 SULT1A1 FN3K PSG2 DOT1L TFF1 NF2 PGCKA1 ACVR2A HGH1 SOX11 RGS7BP OMP CDH7
B4GALT7 TREX2 TLX1 GLUD2 CCNP IFNA2 ELOB IFNG MT1HL1 NAA80 PEX5L MAGEB3 VPS37A NCAM2 TARS2 CBLIF TECTA ABCC9 CACNA2D1 KLHL22 DOLPP1 ULBP1 MGST2 KRT9 TUBA8
RTEL1 WNT2B IQCH DLK2 SLC12A4 SPSB3 HAVCR1 NAPA OR7E24 CASKIN2 OR11A1 PYCR3 POLR2I CALML3 NKX3-2 BMP8B CRYBA4 TMEM140 SLC2A8 MCHR1 CCL24 G6PC2 IL12A DRD5 APEX2
FGF3 LINC00588 FTL CPEB3 TREH LMTK2 KLHL4 KIR2DS1 SLC25A11 ZNF682 CSN3 PCDHB1 ARG1 CDC34 FMO4 VGLL1 NPY4R GRIN2D ZNF549 HTR1D LZTS1 GABRA3 ATG2A PPP1R37 CHRNA4
TGFBR1 CAB39L AKAP5 SLC26A1 ADCY9 BTN1A1 ACOX1 POM121L2 ZNF668 SLC25A42 BAIAP2L2 CREB3 PREX2 GPR19 SLC17A9 IFNAR1 WDR77 PRO2012 NAAA DRD3 TCTA S100A7 SLC9A3 CLEC10A CRYAA
APH1A RAPSN CHRNA10 FOXN1 KRT84 TM9SF1 H2BC17 QSER1 RLN1 INSRR ZNF695 PKN3 NDST4 COQ9 KLF8 HERC2P3 NIPSNAP1 GPR37L1 LRRC3 PNPLA3 CLDN1 FLAD1 CHRNB3 CRHR2 ARSB
NEUROG3 POU4F3 IMP4 MAGEA4 PPP4C UBE2D4 OR2B2 RETSAT PPBPP2 ZNF225 TUBBP5 KCNA2 KRTAP2-4 BLVRB DHX57 TEX28 SLC16A2 MYCL MYG1 EPHX3 PSMC3 OR10J1 PTH2R FBXO22 WNT3
USF2 XCR1 NTN1 FAABTP SDHAF1 GHSR MTNR1B AADAC FABP1 KCNQ1DN TNNI3K HES2 CEACAM21 ACKR5 CTAGE1 SORCS3 SSTR1 ZNF215 ALKBH7 CDKL2 ERCC8 SLC22A11 PDK2 CLEC1B GBA3
KRT18 LGALS4 NUDT8 OR2J3 AGTR1 PRRG3 AANAT DNASE2B DKK4 ADRA1B KCTD14 GPR39 SYNGR4 POU3F3 SIGLEC1 UCP1 H1-5 H3C1 BTBD18 CYTH3 STAG3L4 OR6A2 POU4F2 MAGEC1 SLC30A4
PCDHGA9 GRIA4 FSCN2 KIR2DL4 SLC7A2 SLC7A10 FOXB1 AQP7 OR2H1 GAS8-AS1 IFNA16 KHDC1L RPS2P45 APBA3 ATF7 GSTT4 PCDHB11 NPPC R3HCC1 ASMTL-AS1 WDR4 CRYBA2 FZD8 GUCY2C POLR2E
PTCH2 CD28 MAGEC3 DECR1 ST8SIA2 ALPI TSR3 SDHA EN1 MC3R TRIM3 OCLM C19orf73 HMOX2 FGF20 TRPC6 OR10H2 ANKRD1 CAMP KAT8 H2AC16 ENPP1 TLL1 SLC24A2 DMAC2
RHCG MTHFS AFDN GLRA2 GJC1 IL36R GPR137 GET3 IMPG1 HCG4 FOXI1 GRIN2B YIPF2 SIGLEC7 RTL10 TXK DEFA6 CACNG1 MTNR1A GDNF WNT16 POLR2J NECTIN1 ESR2 ANGPT2
MAGEC2 HIVEP1 KCNAB3 EDN3 URM1 REG3A CD80 KCNA10 ZFTRAF1 PCDHB6 GPR68 PYY2 FAM50B GUCY1B2 KRT8 SLC22A6 FLT3 SOX14 IRS4 CNTN5 WRNIP1 TXLNA STX10 F11 YWHAH-AS1
NECAB2 MMP27 APOOL MPI RORB GET4 IL13 COL19A1 TMEM143 SPHK2 HS6ST1 P2RY1 SGCA ASAP1-IT1 SDHAP1 CTSB FASLG MRPL2 SCTR CHST10 CYP4F8 ST8SIA5 RNF39 ZNF41 PSMB3
MGLL LPAR3 FCGR1A OR12D3 SCNN1D TLL2 DAGLA TXLNG SIKE1 CRYGA GJA3 TRAP1 PRR14L WDR25 LRFN3 SPRR1A PRPF6 SEMA7A SCGB1D1 MAN1C1 DLX5 PMEL MC4R SETDB1 AJAP1
APOA4 NR1H4 PAK4 ZNF550 MAP1LC3C TRHR RPS6KB2 KRT36 RAVER2 XKR8 DOK1 SIX2 ZC3H3 PPY GUCY1A2 BMP8A JTB CLXN H4C7 PSMC4 CNOT4 ZKSCAN8 TACR3 KRT35 TMEM115
SPG7 VPS28 HOXD3 CHRNB1 GRM2 CDKN2B KIF25-AS1 FOXD2 CHRNG CAPN1 NUDC SLC6A5 AP5S1 H2AC18 ZNF770 SEC14L4 CEACAM8 NPHS2 H2AC11 FLJ13224 RPGRIP1 CRYBB3 PPIAL4A CADM4 FGF18
SLC22A8 ALX4 FOXD3 FAM124B CXCR6 ZNF675 ABL2 ZNF132 E2F2 TAC3 TNFRSF11A FOXA1 SYN3 SCT TRPC7 RPS5 CMA1 FIBP RASA2 ANGPT4 ST6GAL1 ANXA13 IFT54 CDK6 SERHL2
ALOX12B AP2S1 EFCAB6 KCNJ8 TAOK2 PGP USE1 XDH CHRNA6 SLCO1B3 TYR ZFY RTKN ACSL1 NUDT6 THAP4 SLC39A9 PRPSAP1 H2BC15 GEMIN7 CDH20 DRD2 PGR FRS2 CARHSP1
GJB5 ITFG2 ABCB11 UBOX5 OPA3 IFNA10 MAGEA8 CUX2 CBLC DHCR24 SLC45A2 PLCH1 GADD45GIP1 LGMN NDUFS3 ADAM20 HTR2B ABCC8 DLL3 ZBTB6 ADRB3 LETM1 TRPV1 LRRC37A3 LOC100131532
ECM1 LCE2B DCC TAF6L BAG4 ZNF557 CYP7A1 TEX41 GPAA1 H2BC3 LRRC15 KCNMB3 CEP295 OGFR NAT8B FOXE3 EPX LPO PCDHB8 CCDC40 TUBAL3 WDR33 GSTA1 MBTPS2 ATP6V0A4
FAM90A1 H2AC17 ZNHIT2 DCSTAMP DEFB1 SHBG CCL16 NPM3 B3GALT5 PAOX PCTP ZNRD2 COLQ ENO3 AFP TRIB3 TP53TG5 AOX1 CDA ENDOU MXD1 CCDC33 OR7C2 INSL4 CST4
CACNA1C LOC100130741 SCN8A PCYT1A DSCR4 IL17B BAHCC1 WDTC1 LOC100129648 DEFB126 GUCY2D TBL2 EMILIN2 NKX2-5 HOXD1 TLX3 MBNL3 CRYBA1 CXCR1 RUNX1T1 LIMS3 KCNG2 ZP2 ATG9A HEMK2
ADPRH HOMER2 KIAA0087 NSFL1C ACP6 VRK3 NOX3 KIAA1654 BNIP1 FLJ20712 ZNF219 MYCNOS IKZF3 OPLAH MUC2 JAGN1 KCNH1 TBX19 KCNIP1 MMP12 MBL1P REX1BD FPR3 TRPA1 FAM13C
MAN1B1 PRO2964 ZNF141 LRIT1 SEMA3A CXCL11 GUCA1B CHRNB4 TRAV8-3 AAMP LYPD1 SLC9A5 SFTPC SHANK1 MMP11 MST1R GPR25 SGCD IGHG1 OSM PHPT1 RBBP9 PGLS HUS1 NEUROG2
GPX4 PCDHA6 HTR1F SLC22A3 JAK3 LORICRIN HOXA7 GPX1 ATP6V1B1 NAA10 KCNJ5 PFDN6 CIB1 FSHB S1PR5 SLC4A5 CLEC5A RRH FGD1 N4BP2L2-IT2 PAMR1 NDUFV2 PCDHGA1 IGF2-AS RNF31
PTPRS AIP HLA-DOA KIF25 ZSCAN26 TRIM31 LATS1 CLDN11 TLR7 TRIM48 GAN GOSR2 CERNA1 SHH NRG1 SCNM1 OPRK1 C2CD2L OTUD7B TCL6 TSEN2 TRPV4 GIP LY6G6E SDC4
TF EGR2 KANK1 THRB AURKAIP1 SEMG1 KIAA1661 MLF2 GLRA1 HAND2-AS1 TACR1 NXPE4 NGB ERCC2 C1QB KRT8P12 PCDHA2 PIGT SERPINF1 OR7C1 MGC4859 R3HCC1L KSR1 PNKP ID2
SCN11A POPDC2 LAG3 COL4A3 CABP5 PTGDR2 MDH2 ENTPD7 PBLD KRT32 MMP8 ALPP SPINK4 ZNF10 HTR7 SHOX2 SP3P SPIN2A KIAA0408 ACSF2 BFSP2 PCDHB3 GABPA RAD52 OR7E87P
KISS1 MAPK7 RNASE4 DHPS IKZF2 TLE6 EFNA4 TCF25 PPP1R14D TMEM63A KLK3 ARFIP2 GDF5 HOXA1 TBXT TEDC2 UMOD AHCY C5AR2 PPP1R11 FURIN SCN4A PAPSS2 SLC17A1 SLC25A44
KLHL35 OGFRL1 C2orf72 KRT16 LONRF3 GSN-AS1 STYXL1 KITLG STAB1 AMH AFF2 PHKA1 COPE ACSL6 CEMP1 TADA2A SRD5A1 ADD2 ZMYM6 PDLIM2 DUSP21 CFAP44 DIABLO GABRG3 SHOX
P2RX2 SIDT2 ANKRD34C CDADC1 CCDC82 CDH9 CCNT1 CCDC170 CEP290 HCN4 NHLH2 SMAD5-AS1 TBX2 PCDHB13 JRKL TNFRSF4 OR12D2 APOL5 CDX1 FPR1 COX17 MAP3K13 PMCHL1 GJA4 DTX3
B3GALT1 SEC14L3 RHO TMT1A S100G ERCC4 SLC35D2 DET1 DBP NPY2R CHML ATP4B FST PACSIN3 FOXE1 HP1BP3 RBMY2FP MLNR UROS BBS7 NIP7 PRPH2 AP3S2 SLC35F6 PARD6B
CNIH1 KRT76 EGFL6 MYO9B PLA2G2E GPR176 GPRIN2 PSPH MGAT5 LDAH CTBS NTRK1 TUFM NDUFS6 WSCD2 PRY MMP13 G0S2 SPINT3 LY6G6C NPY6RP EEF1AKMT2 CHMP2A AMELX KCNH4
ADAM11 TRAIP CRELD2 CLPB FN1 PLA2G1B SLCO1A2 H4C6 ZNF3 S100A16 TPO SLC39A14 NUDT13 GABRR1 DNAJB12 RAD51D MCOLN3 BRD7P3 NPAS1 VIPR1 TBX1 AMACR RSPH14 F11R DNAH9
FSTL4 HIGD2A LRRC36 HOXD10 RIC3 H1-4 IL12RB2 CYP1A1 LMAN2L CDON LUZP4 KRT75 CD207 FBP2 NFKBIB CORIN INCENP HSD17B1 MAGEA12 HAND1 IL33R SIGLEC9 OR5I1 MRPL4 ALPL
ALOX12 NTN3 BCHE MAGEA10 CD86 H3-4 CASR MRPS34 RBM34 PPARG IFNA21 PLSCR2 PDIA2 FPGS REN ZCWPW1 CRX SERPINB7 H6PD EVI5 USP53 MAGEA1 GPR87 SNAPC2 IFNA6
MED18 TEKT2 PLPBP C1QA PDE6H CSN1S1 HEXA-AS1 GPR161 ZIC3 CNTFR CCR3 SKI IGF2R BCL2L14 PCDHGC3 TRPM1 ADRA2B ARHGDIA SLITRK2 NTSR1 FAM204A ST20 LLGL2 NUDT7 ERP44
GOLGA6A FAU AIRE SLC22A13 CELP NOS2 MYH8 HESX1 ASCL3 NRG2 CAPN5 IL10 RAB9BP1 DISC1 AKT2 XCL1 GLUD1 PAX4 CYSLTR2 ZNF576 LIMS2 PIGV PRDM13 KRT33B IL19
NUDT18 MEN1 NOVA2 PALS1 CATR1 DUX4L8 NPHP1 ADTRP HPSE2 ADAMTS8 CYP2F1 L2HGDH SMPDL3B OLAH ZBTB7B PRDX6 F13B CLTCL1 LAMB2 PPP2R2D HOXA2 TUBA4B KRT34 ZNF771 P2RX3
RNF216 TMEM160 BRMS1 IMPG2 TRIM17 TAAR3P HFE OR7A17 TIMM17B IZUMO4 TAS2R4 PDC NUBP2 MAGEA11 CLDN18 CLUL1 H2AP TSHR SLC2A10 RHBG BCKDHB SACK1E RABGGTA PAGE1 SLC12A1
BTF3P11 BRS3 MRPL40 CCR9 RABEP1 TRDMT1 SLC6A9 SNX29 OSGIN2 LOC100130331 CDO1 KIR3DS1 RBPJL NINJ1 HOXA3 ULBP2 GPR173 MMP24 ADM2 RPS9 KCNK2 TTC23 COL11A1 KCNC3 ZNF484
KRTAP1-3 STOML1 RGSL1 HOXC11 LIPF CNTLN H3C8 VAMP5 MAGEB1 ZNF444 MON1B NXPH4 PRKCE CCN6 DHCR7 MRPL58 PAX9 SLC39A1 ZNF358 NOS3 ENTR1 ELF5 TEDAR ANAPC15 MUSK
ATG13 HOXA11 NKIRAS2 GPX5 IGFBP3 GJA9 PVR PGLYRP1 TCHH OR2J2 NPLOC4 NOC2L FGF6 PI15 ZNF391 MGAT4A GNB3 PLEKHJ1 HMHB1 PRKACA RET GPR15 IFNA8 AVIL OR3A1
ZNF471 TNMD ASB4 ARL14 FRK ATXN8OS IFT56 EPHA5 CDKN2A-AS1 EIF5A2 RPL23AP53 DVL1 PARP11 MERTK BRI3 TMEM214 ANKRD40CL IFRD2 MYEF2 FES MTUS2 SRRD GATM EDDM3B SP4
DGCR6L RARG TDRD1 GAST BDKRB1 TARBP2 PADI3 ERLIN1 GJA8 RANBP17 OSBPL7 FAM89B MYT1 EPHB4 ISOC1 ZNF235 H3C6 METTL2B LRRC37BP1 ERGIC1 FAM76A IRX5 GNRHR ADAM12 IFITM3
MIA2 SORBS3 RPL3L WNT5A RAG2 GJB4 GNAT3 MTCH2 GAGE1 HCRTR2

Low expression (3534):
HNRNPA2B1, COG1, LDHB, ADPGK, ACTR10, ZFAND5, UTP23, LSM14B, SLIRP, YTHDC1, HNRNPU, TSN, HNRNPA1, ITGAE, SLC15A4, NAP1L1, SFPQ, ERLEC1, DDX5, USP14, WDR54, KCTD7, RTRAF, ATP1B3, RPL34,
STRAP, NR2C2AP, HDDC2, IGBP1, RPL9, GARS1, ARL5A, HARS2, RAB6A, PCID2, SH3GLB1, SP3, GGPS1, RABGAP1, RNF103, CAPRIN1, CBX1, PRICKLE1, ATP8B1, YWHAZ, RBBP7, MRPS21, PRR11, MORF4L1, CBX3,
PCNP, COPS3, RBM5, ZNF292, ATP6V1E1, RPS25, RP9, FNTA, NUCLEOLIN, SEPTIN7, OPHN1, UHRF2, NOLC1, SRSF5, RPL7, IMPDH1, HNRNPDL, CACNA2D2, DVL2, XPO1, CALM2, HNRNPK, HNRNPH3, SF3B1, DYNC1I2,
GPBP1, PRKAR1A, ATP6V1B2, SNRPB2, RPS27L, ZBTB4, RPL24, RPL31, HNRNPC, HNRNPH2, ZNF160, TOMM20, RANBP9, FABP5, RPL17, COPS5, IDI1, ALPK1, RPL22, ETF1, HNRNPH1, DDX1, MKRN1, MATR3, SLC35E1,
WSB1, VPS37A, RAB10, SARNP, DNAJC9, RPS24, RBM39, TFRC, BRD8, LANCL1, TAF7, SEPTIN2, ARGLU1, OGA, BNIP3L, ZC3H11A, NBPF10, CSDE1, DHX40, SLC41A1, IMPA1, WAC, HNRNPR, NDRG3, HNRNPA0,
ZNF638, NEDD8, ALMS1, COX6C, SET, SRSF6, KLHL17, PSMC2, EIF3J, RPL21, SON, PCGF3, RPS27A, ARFGEF2, SLC38A2, BZW1, TMF1, CHMP5, RPS23, EIF3E, CSNK1A1, C9orf72, RPL4, RPS7, HSP90AA1,
ZNF18, DMTF1, NEMF, EXOC4, YTHDF3, FBXW12, COX7C, ARPP19, PIGU, TRIM41, UBE2E1, ZNF611, HMGB1, PSMD10, RAD21, ATAD1, CHAMP1, FMR1, CCNI, NBR1, POLR2B, STIM2, TAF1D, PKD1P1, SPTLC1,
UTP4, DHX15, ADPRS, C11orf58, UBE4A, RTN4, MPRIP, PUM2, CHMP3, SRP9, CREBL2, UBE2B, NSA2, RPL6, KDM3A, CERCAM, NPM1, CNBP, IFI27L1, CNOT10, ARL6IP5, TSC22D2, NDUFA5, NEK9, GAPVD1,
NCEH1, DPM1, EEF1A1, VPS35, MRFAP1L1, OCIAD1, ZMAT2, SUB1, VBP1, ITGB1, NICN1, MCU, DR1, ATP5PB, ATP5F1E, PPP1CC, PHF23, TAX1BP1, AKAP11, TMEM126A, KCNH2, DDX17, EIF2A, BIRC2, NASP,
ACTR3, MAP3K4, TRA2B, NOL8, RPS3A, JKAMP, PRNP, APBB3, IPO5, ARL8B, VPS25, GHITM, USP47, ARRDC2, NDUFS4, RPS27, HDHD2, SRRM1, SERINC1, PSMA4, TTC19, OSBPL11, CAB39, CDCA7L, SF3B6,
SRSF11, TARDBP, UBC, AP3M1, FAM91A1, MEAF6, VPS13D, DIP2B, MDH1, RABGGTB, RPL26, NARS1, PDCD10, NUCKS1, SNHG32, UBR2, SUMO2, FHIP1B, GRSF1, MRPL3, AMD1, TCF12, UBE2N, UBE2V2, RPS6,
DCUN1D5, RSRP1, VPS4B, GRAMD1A, TCP10L, FUNDC1, ACTB, RPL23, SUMO1, RBPJ, ADAM10, HACD2, POLR2K, EIF2B1, FBXL3, HIF1A, PPP2R2A, KLHL5, LRPPRC, CASP3, ZFYVE27, KAT7, ZFYVE1, SSBP4, DYRK1A,
ATP6V1D, BOD1, CANX, XRN2, SELENOF, UBLCP1, PSMA3, TUG1, VAPA, OSBPL8, PPT1, BECN1, CWC27, NOL7, MRPL47, YME1L1, TTC3, HNRNPA3, SETD7, PNPLA8, COPS2, EIF4A2, PIP4P1, KMT2E, CC2D2B,
C6orf136, PREX1, PAPSS1, EPS15, SRSF1, VPS13C, ADNP, CMSS1, NCBP2, BMI1, SKP1, MAVS, MLH1, MFSD12, PPM1B, RAB34, RPL11, LYAR, LUC7L2, MTHFD1L, PPID, AP4B1, NSRP1, SLC35B2, CARMIL1,
SLC44A2, COMMD8, ATMIN, MORF4L2, SMIM3, LAMTOR3, STK36, TMEM69, TMEM126B, TMEM106C, TMEM8B, TSPAN3, FUNDC2, RELT, NOPCHAP1, FLYWCH1, YPEL5, CCT2, SCAF8, DCP1B, PUM1, SACK1D, TACC1, ZC3H15, ZHX1,
USP48, RAMAC, SMARCAD1, TMEM87A, NGLY1, LOC440434, SEC11C, CASC3, MAT2A, AKNA, CPSF3, DBNL, ZCCHC17, TIMM21, POLE4, TRIM44, PTPN23, NACA, ZCCHC7, SLC39A6, NSUN2, TUBGCP6, JAK1, SCRN1, UBE2J2,
NTPCR, DCTN6, CKAP5, PCBP3, ZNF317, PLPP5, FBXW2, RPL41, CCNH, COG3, NPTN, ARL6IP1, ACBD6, TRIP12, TARS1, RAB3C, PLEKHA3, TRMT10C, ADD3, MIGA2, RRP36, TNPO1, POLR3H, CDCA5, INIP,
RPL35A, FOCAD, RPS4X, SHLD2, AIFM2, ZMAT1, RIOK1, SLC49A4, KCTD6, BUB3, PAXX, VPS18, TTYH3, PCGF6, PKM, MALSU1, C18ORF21, KIFC2, ORC2, UQCC2, MASTL, BRAT1, SLC38A5, METTL9, LOC155060,
VTA1, RTN4IP1, SINHCAF, HSPD1, SAAL1, HPS3, KRTAP3-3, SEMA4B, NOL9, PLEKHG2, CAPRIN2, MEGF8, PIM3, RPL32, FGD2, RHOT1, PARP10, HDDC3, EXOC6, SPSB2, PPP2CA, KRTAP6-3, PAFAH1B1, CARD11, CDK17,
LTO1, GARIN6, OMA1, KDM2B, CLTC, LAMTOR5, FGD3, SYNE1, CCNL1, SH3BGRL, ATP6V1E2, CCDC88B, UBXN2A, LYPLAL1, SLC39A3, PTPN11, PREPL, ACLY, ATG16L2, CHCHD3, PSMD6, RCCD1, WDR26, ARL16, PHF5A,
CDCA7, PALD1, CIRBP, TRPM7, CSRNP2, UQCRC2, PDE7A, ALG1, TBC1D10C, USP40, STK11IP, ELOVL7, UQCRB, PPIA, DDX50, SLC25A26, NLRC5, GPR101, MCOLN2, PDCD7, RPL30, AZIN1, TRANK1, OGT, FERMT3,
MED19, CCNDBP1, DPH1, ZMYND19, FAM219B, CCT8, BRI3BP, TMCO4, PLK1, NAV1, LUC7L3, PBDC1, MRPL1, VPS13B, NFE2L2, RBX1, HSD17B7, STX12, TAGAP, ARRDC3, CCNL2, HELLS, ASNSD1, MSANTD4, ANKRD50,
FAM107B, KPNA3, RPL5, FBXL19, MAPKAPK5, GNGT2, CENPV, FBXO45, PICALM, ARHGAP30, NAA25, REXO1, WDR83, HK1, PPM1M, TMEM185A, CBX5, CHCHD4, RAI1, TENT4B, CEMIP, CPEB2, TCEA1, KLHL6, C15orf40,
NOA1, CDIN1, PXK, PPIL1, STRIP1, AGO1, WDR48, INTU, TLR10, LINGO1, CTDSPL2, MTMR11, CREB3L4, GPR157, ATP10D, HIBADH, LMBR1, BCLAF1, RHEBL1, ZNF544, CCDC183, TIGD1, COX20, PARP9, RELCH,
HHIP, RRM2B, PRRC2C, MOB3C, TCHP, TOMM40L, IMMT, FHIP2A, STX16, LZTS2, GNPAT, VPS26A, RAVER1, KMT5B, FCSK, CACUL1, GCSAM, NKTR, EPC2, FSAF1, SAPCD2, B3GNT5, FAM13B, SUMF1, C8orf76,
FAM78A, MSL1, TANC1, ALS2, SLC45A4, ADAT2, MACF1, TTC7B, RBM18, FGFBP3, YWHAQ, ACCS, SUSD3, SLC16A9, DCAF12, PIGY, ALDH16A1, MARCHF9, KAT14, DNAJC19, TADA1, OR4D1, ZNF622, HACD4, ANKS3,
PPP1R2, WDR5, ATG2B, B3GAT2, SLC39A10, SCO1, OR9I1, RANBP6, RNF149, IFT46, FBXO33, NTNG2, ZNF665, MTMR6, ASB2, RSBN1L, TRIM56, OR1J2, FOXP4, PHF2P1, PRPF40B, ENPP6, ELAPOR2, DNAJC5B, TIMD4,
BLOC1S5, PIP5KL1, ABTB3, RNF112, ANKRD37, THEM5, UBE2T, C21orf58, CPNE5, SAMD13, CCDC191, CDKL4, ZNF583, H3-3B, TRIM67, MRPL55, SEMA5B, CTHRC1, NEIL2, TMCC3, TOR2A, DHRS7C, SLC60A1, NXF4, KLHL8,
LOC375196, ZC3H18, TMEM88, AFG3L1P, POLN, LOC400499, BEND6, PEBP4, SAT2, FILIP1, IP6K3, ACAP3, SELENOM, HMX2, PPTC7, CCDC172, YAE1, ZRANB1, COPS4, OTULIN, CUL3, BHLHE22, WDSUB1, DTX3L, PLD4,
ARL10, TENT2, ZNF266, ST13, FOXN4, CERS5, DEPDC1B, ZP1, KSR2, CD46, SCUBE1, HSBP1, PITPNM2, SLC20A1, ATXN10, POLR3GL, B3GALT4, NIFK, SCYL2, SDR16C5, AIFM3, HNRNPLL, SRGAP1, TINCR, LRRC34,
CRACD, MYBPHL, TMEM116, SELENOH, VSIG8, PROCA1, TEX56P, NEK8, WDR73, PJVK, SBK1, MAPDA, SMTNL1, SH2D5, NSF, MAP3K15, SLC16A11, NTMT2, GDF7, RTTN, DUSP15, USP45, HDAC10, LYG2, ZNF425,
LOC402221, DDX3X, ANKS6, VMA12, ASIC5, C20orf173, PLCXD2, JMY, LPIN3, ZC2HC1B, TCEA3, IFITM5, BKGD, GADL1, EIF2S2, ASB16, PLEKHA7, PRXL2C, CARNMT1, TRMT10B, FAM151B, MRPS9, PGAM5, LDLRAD1, KCNT1,
SMYD1, OTOP3, STAC2, TMEM106A, LRFN2, ZNF454, LOC401127, GLT6D1, MTA3, SULT6B1, TMEM92, LOC388022, ZYG11A, MSI2, CCT6A, XIRP2, N4BP2, ARPIN, RAB21, IHO1, ZNF513, SRGAP2, MRPL21, IRX1, MESP1,
RSRC2, RSPO1, CFL2, SLC39A12, PTPDC1, XIRP1, ZDHHC12, ZFP42, TMPRSS12, RNF185, IRAK1BP1, STXBP4, TATDN3, ANTXR2, ZRANB3, LOC93622, NLRP12, ADGRG5, PPP1R3E, OR13H1, C10orf120, UNC13D, TMEM245, CD200R1L, LCN9
